Organism: Homo sapiens
Source: Enrichr library PheWeb 2019
Set type: genes mapped to variants associated with a trait
Resource: http://pheweb.sph.umich.edu/

Genes (24):
CTD-3193O13.9, PTPRK, FMN1, VGLL4, SAMD13, MFAP3L, ADGB, EIF3B, TEAD1, FOXP4, EVI5L, C2orf69, RP11-9B6.1, BCL9, TMEM132D, ST8SIA4, CLDN14, MCPH1, FTCDNL1, PRL, TEX10, TRARG1, GPD1L, TRIB1

Gene list: Prolapse of vaginal vault after hysterectomy
